GTPBP10
Homo sapiens, Enrichr library BioPlex 2017

Set type: proteins that physically interact with the named protein or belong to its complex
Resource: http://bioplex.hms.harvard.edu/

Genes (10):
- BPNT1 (3'(2'), 5'-bisphosphate nucleotidase 1)
- CLPB (ClpB family mitochondrial disaggregase)
- FGF3 (fibroblast growth factor 3)
- MAGEB10 (MAGE family member B10)
- MECP2 (methyl-CpG binding protein 2)
- MRPL50 (mitochondrial ribosomal protein L50)
- MRPS30 (mitochondrial ribosomal protein S30)
- PCBP4 (poly(rC) binding protein 4)
- PLEKHO1 (pleckstrin homology domain containing O1)
- SUCLA2 (succinate-CoA ligase ADP-forming subunit beta)
